LSM1
Homo sapiens, Harmonizome dataset Hub Proteins Protein-Protein Interactions

LSM1, U6 small nuclear RNA associated. This gene encodes a member of the LSm family of RNA-binding proteins. LSm proteins form stable heteromers that bind specifically to the 3'-terminal oligo(U) tract of U6 snRNA and may play a role in pre-mRNA splicing by mediating U4/U6 snRNP formation. Increased expression of this gene may play a role in cellular transformation and the progression of several malignancies including lung cancer, mesothelioma and breast cancer. Alternatively spliced transcript variants have been observed for this gene, and a pseudogene of this gene is located on the short arm of chromosome 9. [provided by RefSeq, Nov 2011] (NCBI Entrez Gene Database, 27257)

Link: http://www.ncbi.nlm.nih.gov/gene/27257
Set type: hub protein
Association: protein-hub protein associations from aggregated protein-protein interaction data
Measurement: association by data aggregation

Genes (84):
- AAR2 (AAR2 splicing factor)
- ADH1C (alcohol dehydrogenase 1C (class I), gamma polypeptide)
- APPBP2 (amyloid beta precursor protein binding protein 2)
- ARF3 (ARF GTPase 3)
- ATG12 (autophagy related 12)
- ATG5 (autophagy related 5)
- BCL6 (BCL6 transcription repressor)
- BDP1 (BDP1 general transcription factor IIIB subunit)
- BECN1 (beclin 1)
- CCT3 (chaperonin containing TCP1 subunit 3)
- CLIC1 (CLIC family member 1)
- COX8A (cytochrome c oxidase subunit 8A)
- CST6 (cystatin E/M)
- DCP2 (decapping mRNA 2)
- DDI1 (DDI proteasomal shuttling factor 1)
- DUS2 (dihydrouridine synthase 2)
- DUSP11 (dual specificity phosphatase 11)
- ECI1 (enoyl-CoA delta isomerase 1)
- ELP3 (elongator acetyltransferase complex subunit 3)
- ERCC1 (ERCC excision repair 1, endonuclease non-catalytic subunit)
- EXOC8 (exocyst complex component 8)
- EXOSC6 (exosome component 6)
- EXOSC8 (exosome component 8)
- FAU (FAU ubiquitin like and ribosomal protein S30 fusion)
- FLI1 (Fli-1 proto-oncogene, ETS transcription factor)
- FRS2 (fibroblast growth factor receptor substrate 2)
- GLUD1 (glutamate dehydrogenase 1)
- GPT2 (glutamic--pyruvic transaminase 2)
- GRHPR (glyoxylate and hydroxypyruvate reductase)
- HSP90AA1 (heat shock protein 90 alpha family class A member 1)
- HTN3 (histatin 3)
- ITC1 (hypertrichosis universalis congenita, Ambras type)
- LSM1 (LSM1 homolog, mRNA degradation associated)
- LSM2 (LSM2 homolog, U6 small nuclear RNA and mRNA degradation associated)
- LSM3 (LSM3 homolog, U6 small nuclear RNA and mRNA degradation associated)
- LSM4 (LSM4 homolog, U6 small nuclear RNA and mRNA degradation associated)
- LSM5 (LSM5 homolog, U6 small nuclear RNA and mRNA degradation associated)
- LSM6 (LSM6 homolog, U6 small nuclear RNA and mRNA degradation associated)
- LSM7 (LSM7 homolog, U6 small nuclear RNA and mRNA degradation associated)
- MED10 (mediator complex subunit 10)
- MND1 (meiotic nuclear divisions 1)
- MOB1A (MOB kinase activator 1A)
- MSH3 (mutS homolog 3)
- MSMO1 (methylsterol monooxygenase 1)
- MSR1 (macrophage scavenger receptor 1)
- MTFMT (mitochondrial methionyl-tRNA formyltransferase)
- MTM1 (myotubularin 1)
- N4BP1 (NEDD4 binding protein 1)
- NARS1 (asparaginyl-tRNA synthetase 1)
- NCR1 (natural cytotoxicity triggering receptor 1)
- NDUFAF3 (NADH:ubiquinone oxidoreductase complex assembly factor 3)
- NQO1 (NAD(P)H quinone dehydrogenase 1)
- PRM3 (protamine 3)
- PSMB5 (proteasome 20S subunit beta 5)
- PSMB8 (proteasome 20S subunit beta 8)
- PTPRC (protein tyrosine phosphatase receptor type C)
- RFT1 (RFT1 glycolipid translocator homolog)
- RO60 (Ro60, Y RNA binding protein)
- RRP1B (ribosomal RNA processing 1B)
- RRP9 (ribosomal RNA processing 9, U3 small nucleolar RNA binding protein)
- SGF29 (SAGA complex associated factor 29)
- SLC6A12 (solute carrier family 6 member 12)
- SMN1 (survival of motor neuron 1, telomeric)
- SOCS3 (suppressor of cytokine signaling 3)
- SPSB1 (splA/ryanodine receptor domain and SOCS box containing 1)
- STARD7 (StAR related lipid transfer domain containing 7)
- STK3 (serine/threonine kinase 3)
- TAF4 (TATA-box binding protein associated factor 4)
- TAF6 (TATA-box binding protein associated factor 6)
- TAF7 (TATA-box binding protein associated factor 7)
- TAF8 (TATA-box binding protein associated factor 8)
- TIMCC (TIM double twin CX3C motif chaperone)
- TIMM13 (translocase of inner mitochondrial membrane 13)
- TMEM214 (transmembrane protein 214)
- TOM1 (target of myb1 membrane trafficking protein)
- TPCN1 (two pore segment channel 1)
- TRAPPC2 (trafficking protein particle complex subunit 2)
- TRIM21 (tripartite motif containing 21)
- TUBGCP3 (tubulin gamma complex component 3)
- UPF2 (UPF2 regulator of nonsense mediated mRNA decay)
- UQCRH (ubiquinol-cytochrome c reductase hinge protein)
- UXT (ubiquitously expressed prefoldin like chaperone)
- VPS11 (VPS11 core subunit of CORVET and HOPS complexes)
- WDR18 (WD repeat domain 18)
